GO term: regulation of developmental pigmentation
Species: Homo sapiens
Database: Gene Ontology annotations
Description: Any process that modulates the frequency, rate or extent of the developmental process that results in the deposition of coloring matter in an organism.
Identifier: GO:0048070
Synonyms: regulation of pigmentation during development
Parent terms: is a regulation of pigmentation
Regulates: regulates developmental pigmentation
Child terms with annotated genes: regulation of eye pigmentation (1); negative regulation of developmental pigmentation (1); positive regulation of developmental pigmentation (4)
Aspect: biological process
Evidence codes: ISS sequence or structural similarity

Genes annotated directly (1):
- VPS33A (VPS33A core subunit of CORVET and HOPS complexes): involved in, ISS

Further genes annotated to more specific terms (5):
BLOC1S5, BLOC1S6, HPS4, TPCN2, ZEB2
